Organism: Homo sapiens
Source: Human Phenotype Ontology gene annotations

Genes with this phenotype in their diseases (3):
- MSH3 (mutS homolog 3): MSH3-related polyposis (ORPHA:480536, occasional)
- PDE11A (phosphodiesterase 11A): Carney complex (ORPHA:1359, occasional)
- PRKAR1A (protein kinase cAMP-dependent type I regulatory subunit alpha): Carney complex (ORPHA:1359, occasional)

Phenotype: Ovarian dermoid cyst
An cystic ovarian teratoma composed of dermal and epidermal elements and containing tissue components including hair, teeth, bone, thyroid, and others.
Identifier: HP:0025274
Synonyms: Mature cystic ovarian teratoma
Parent terms: is a Ovarian cyst; is a Ovarian teratoma
